Organism: Homo sapiens
Source: Enrichr library Rummagene signatures
Set type: gene sets mined from supplementary tables of open-access papers
Resource: https://rummagene.com/

Labelled up (175):
ABL1, ACSL4, ADGRG2, ADORA2A, ANGPTL4, ANPEP, AQP9, ATP2A2, BMP2, C8A, CCL18, CCL2, CCL20, CCL3, CCL3L1, CCL3L3, CCL4, CCL4L1, CCL4L2, CCL5, CCL8, CCN1, CCN4, CCR7, CD274,
CD38, CD44, CD48, CD55, CD82, CDKN1A, CHGA, CHST2, CLCF1, CLDN14, CSF2, CSF3, CX3CL1, CXCL1, CXCL10, CXCL11, CXCL2, CXCL3, CXCL5, CXCL6, DNAJB5, DNAJC3, DNER, EBI3, EDN1,
ENTPD7, EREG, FCRLA, FGF2, GBP1, GBP2, GBP3, GBP5, GCH1, GPR84, GZMB, GZMH, H2BC11, H2BC13, HBEGF, HPSE, HSD11B1, ICAM1, IDO1, IER3, IL10, IL11, IL15RA, IL19, IL1A,
IL1B, IL1RN, IL23A, IL24, IL2RA, IL33, IL4I1, IL7R, INHBA, INSIG2, IRAK2, ITGA2, ITGB8, KREMEN1, LAMB3, LAMC2, LIF, LILRA1, LILRA2, LILRA3, LILRA4, LILRA6, LILRB1, LILRB2, LILRB5,
LIPG, LRIG1, LRRN3, LTB, MAFF, MAP2K3, METRNL, MMP1, MMP12, MMP3, MMP8, MPZL1, MTF1, NAMPT, NDP, NGF, NLRP3, NOD2, NR3C1, NRCAM, NRG1, NRP2, OR4Q3, ORM1, ORM2,
OSM, OSMR, P2RY6, PAG1, PARM1, PDCD1LG2, PLA1A, PLA2G4A, PLAUR, POU2F2, POU3F1, PTGS2, PTX3, RAC2, RIPK2, S100A8, S100A9, SAA1, SAA2, SELE, SERPINA1, SERPINB2, SERPINB3, SERPINB4, SERPINE1,
SLAMF1, SLAMF7, SLC1A2, SLC2A6, SLC7A11, SLC7A2, SLC7A5, SLCO4A1, SOCS1, SRGN, SYN1, TBX3, TDO2, TGFA, TGM2, TNC, TNFAIP2, TNFAIP6, TNFRSF1B, TNFSF15, TNIP1, WNT2, WNT5A, ZIC2, ZP3

Gene set: PMC3196688-1755-8794-4-71-S3.DOC-0-inflammation AT Up
Study: PMC3196688
